# negative regulation of Rac protein signal transduction

Organism: Bos taurus
Source: Gene Ontology annotations
Aspect: biological process
Evidence codes: IEA electronic annotation

Any process that stops, prevents, or reduces the frequency, rate or extent of Rac protein signal transduction.

Genes annotated directly (1):
- ARHGAP44 (Rho GTPase activating protein 44): involved in, IEA

Identifier: GO:0035021
Synonyms: down regulation of Rac protein signal transduction; down-regulation of Rac protein signal transduction; downregulation of Rac protein signal transduction
Parent terms: is a regulation of Rac protein signal transduction; is a negative regulation of small GTPase mediated signal transduction
Regulates: negatively regulates Rac protein signal transduction
